Gene set: MP_INCREASED_SUSCEPTIBILITY_TO_PICORNAVIRIDAE_INFECTION_INDUCED_MORBIDITY_MORTALITY
Species: Mus musculus
Database: MSigDB 2026.2.Mm, Mammalian Phenotype Ontology
Description: increased likelihood that an organism will display the expected moribund state caused by a Picornaviridae infection or from components of or toxins produced by a virus from this Family
Exact source: MP:0031040

Members (9):
Tlr3 Ticam1 Ifnar1 Stat2 Mmp9 Gt(ROSA)26Sor Dhx58 Tyk2 Trim65
